Factor: JUND (JunD proto-oncogene, AP-1 transcription factor subunit) (part 6 of 7)
Species: Homo sapiens
Database: GTRD 20.06
Method: at least one ChIP-seq meta-cluster of the factor in the promoter, -1000 to +100 bp from the transcription start site

Bound genes, continued:
OXA1L OXA1L-DT OXCT1 OXCT2P1 OXLD1 OXNAD1 OXR1 OXSM OXSR1 OXTR P2RX4 P2RX5 P2RX5-TAX1BP3 P2RX6 P2RX7 P2RY2 P2RY4 P2RY6 P3H1 P3H2 P3H2-AS1 P3H4 P4HA1 P4HA2 P4HA3
P4HB P4HTM PA2G4 PAAF1 PABIR1 PABIR2 PABIR3 PABPC1 PABPC1L PABPC4 PABPN1 PACC1 PACRG PACRG-AS1 PACRGL PACS1 PACS2 PACSIN1 PACSIN2 PACSIN3 PADI1 PADI4 PAEP PAF1 PAFAH1B1
PAFAH1B2 PAFAH1B2P2 PAFAH1B3 PAFAH2 PAG1 PAGR1 PAICS PAIP1 PAIP2 PAIP2B PAK1 PAK1IP1 PAK2 PAK3 PAK4 PAK5 PALB2 PALD1 PALLD PALM PALM3 PALMD PALS1 PALS2 PAM
PAM16 PAMR1 PAN2 PAN3 PANDAR PANK1 PANK1-AS1 PANK2 PANK3 PANK4 PANX1 PANX2 PAOX PAPLN PAPOLA PAPOLG PAPPA PAPSS1 PAPSS2 PAQR3 PAQR4 PAQR6 PAQR8 PAQR9 PAQR9-AS1
PARAIL PARD3 PARD3B PARD6A PARD6B PARG PARGP1 PARK7 PARL PARM1 PARN PARP1 PARP10 PARP11 PARP12 PARP14 PARP16 PARP2 PARP3 PARP4 PARP6 PARP9 PARPBP PARS2 PART1
PARVA PARVB PASK PATL1 PATL1-DT PATL2 PATZ1 PAWR PAWRP1 PAX2 PAX6 PAX9 PAXBP1 PAXBP1-AS1 PAXIP1 PAXIP1-DT PBDC1 PBK PBLD PBRM1 PBX1 PBX1-AS1 PBX2 PBX3 PBXIP1
PC PCAT19 PCAT7 PCBD1 PCBD2 PCBP1 PCBP1-AS1 PCBP2 PCBP3 PCBP4 PCCA PCCB PCDH1 PCDH12 PCDH15 PCDH17 PCDH19 PCDH7 PCDH9 PCDHA13 PCDHAC1 PCDHAC2 PCDHB15 PCDHB2 PCDHGB1
PCDHGB6 PCDHGB7 PCDHGC3 PCED1A PCED1B PCF11 PCGF1 PCGF2 PCGF3 PCGF3-AS1 PCGF5 PCGF6 PCID2 PCIF1 PCK1 PCK2 PCLAF PCLO PCM1 PCMT1 PCMTD1 PCMTD2 PCNA PCNAP4 PCNP
PCNT PCNX1 PCNX2 PCNX3 PCNX4 PCNX4-DT PCOLCE PCOLCE-AS1 PCOLCE2 PCSK1 PCSK1N PCSK2 PCSK4 PCSK5 PCSK6 PCSK7 PCSK9 PCTP PCYOX1 PCYOX1L PCYT1A PCYT2 PDAP1 PDCD1 PDCD10
PDCD11 PDCD1LG2 PDCD2 PDCD2L PDCD2P1 PDCD4 PDCD5 PDCD6 PDCD6IP PDCD6IPP2 PDCD7 PDCL PDCL3 PDE11A PDE1A PDE1B PDE1C PDE2A PDE2A-AS1 PDE3A PDE3B PDE4A PDE4B PDE4C PDE4D
PDE4D-AS1 PDE4DIPP6 PDE5A PDE6D PDE7A PDE7B PDE7B-AS1 PDE8A PDE9A PDF PDGFA PDGFB PDGFC PDGFD PDGFRB PDHA1 PDHA1P1 PDHB PDHX PDIA3 PDIA4 PDIA5 PDIA6 PDIK1L PDK1
PDK2 PDK3 PDK4 PDLIM1 PDLIM2 PDLIM3 PDLIM4 PDLIM5 PDLIM7 PDP1 PDP2 PDPK1 PDPN PDPR PDPR2P PDRG1 PDS5A PDS5B PDSS1 PDSS2 PDXDC1 PDXDC2P PDXDC2P-NPIPB14P PDXK PDXP
PDXP-DT PDYN-AS1 PDZD11 PDZD2 PDZD7 PDZD8 PDZD9 PDZK1 PDZPH1P PDZRN3 PEA15 PEAK1 PEAR1 PEBP1 PEBP4 PECAM1 PECR PEDS1 PEDS1-UBE2V1 PEF1 PEG10 PEG3 PELATON PELI1 PELI2
PELI3 PELO PELO-AS1 PELP1 PELP1-DT PEMT PEPD PER1 PER2 PER3 PERM1 PERP PES1 PET100 PET117 PEX1 PEX10 PEX11A PEX11B PEX11G PEX12 PEX13 PEX14 PEX16 PEX19
PEX2 PEX26 PEX3 PEX39 PEX5 PEX5L PEX5L-AS2 PEX6 PFAS PFDN1 PFDN2 PFDN4 PFDN5 PFDN6 PFKFB1 PFKFB2 PFKFB3 PFKFB3-AS1 PFKFB4 PFKM PFKP PFN1 PFN2 PFN4 PGAM1
PGAM1P5 PGAM2 PGAM5 PGAP2 PGAP3 PGAP4 PGBD1 PGBD2 PGBD3P1 PGBD4 PGBD5 PGBDF PGC PGD PGDP1 PGGHG PGGT1B PGK1 PGLS PGLS-DT PGM1 PGM2L1 PGM3 PGM5P2 PGP
PGPEP1 PGR PGRMC1 PGRMC2 PGS1 PHACTR1 PHACTR2 PHACTR3 PHACTR4 PHAF1 PHAX PHB1 PHB2 PHC1 PHC2 PHC3 PHETA1 PHF1 PHF10 PHF11 PHF12 PHF13 PHF14 PHF19 PHF2
PHF20 PHF20L1 PHF21A PHF23 PHF24 PHF3 PHF5A PHF6 PHF7 PHF8 PHIP PHKB PHKG2 PHLDA1 PHLDA1-AS1 PHLDA2 PHLDA3 PHLDB1 PHLDB2 PHLDB3 PHLPP1 PHLPP2 PHOSPHO1 PHOSPHO2 PHOX2A
PHPT1 PHRF1 PHTF1 PHTF2 PHYH PHYHIP PHYKPL PI16 PI3 PI4K2A PI4K2B PI4KA PI4KB PIANP PIAS1 PIAS2 PIAS3 PIAS4 PIBF1 PICALM PICART1 PICK1 PICSAR PIDD1 PIERCE1
PIERCE2 PIEZO1 PIEZO2 PIF1 PIGA PIGB PIGBOS1 PIGC PIGF PIGG PIGH PIGK PIGL PIGM PIGO PIGO-AS1 PIGP PIGQ PIGS PIGT PIGU PIGV PIGW PIGX PIGZ
PIH1D1 PIH1D2 PIK3AP1 PIK3C2A PIK3C2B PIK3C2G PIK3C3 PIK3CA PIK3CA-DT PIK3CB PIK3CD PIK3CD-AS2 PIK3CG PIK3IP1 PIK3R1 PIK3R2 PIK3R3 PIK3R4 PIK3R5 PIKFYVE PIM1 PIM2 PIM3 PIMREG PIN1
PIN1-DT PINK1 PINLYP PINX1 PIP4K2A PIP4K2B PIP4K2C PIP4P1 PIP4P2 PIP5K1A PIP5K1B PIP5K1C PIP5KL1 PIPOX PIR PISD PITHD1 PITPNA PITPNA-AS1 PITPNB PITPNC1 PITPNM1 PITPNM2 PITPNM3 PITRM1
PITRM1-AS1 PITX1 PITX1-AS1 PITX2 PITX3 PIWIL1 PIWIL2 PIWIL4 PJA1 PJA2 PJVK PKD1 PKD1L2 PKD1P6 PKD2 PKDCC PKIA PKIB PKIG PKM PKMYT1 PKN1 PKN2 PKN3 PKNOX1
PKNOX2 PKNOX2-DT PKP3 PKP4 PKP4-AS1 PLA2G12A PLA2G12B PLA2G15 PLA2G2A PLA2G4A PLA2G4C PLA2G4D PLA2G4E-AS1 PLA2G6 PLA2G7 PLAA PLAAT3 PLAAT4 PLAAT5 PLAC1 PLAC8 PLAC9 PLAC9P1 PLAG1 PLAGL1
PLAGL2 PLAT PLAU PLAUR PLB1 PLBD1 PLBD1-AS1 PLBD2 PLCB3 PLCB4 PLCD1 PLCD3 PLCD4 PLCE1 PLCE1-AS2 PLCG1 PLCH1 PLCL1 PLCL2 PLCXD1 PLCXD2 PLCXD3 PLCZ1 PLD1 PLD2
PLD3 PLD5 PLD6 PLEC PLEK2 PLEKHA1 PLEKHA3 PLEKHA4 PLEKHA5 PLEKHA6 PLEKHA7 PLEKHA8 PLEKHA8P1 PLEKHB1 PLEKHB2 PLEKHF1 PLEKHF2 PLEKHG1 PLEKHG2 PLEKHG3 PLEKHG4 PLEKHG4B PLEKHG5 PLEKHG6 PLEKHG7
PLEKHH1 PLEKHH2 PLEKHH3 PLEKHJ1 PLEKHM1 PLEKHM1P1 PLEKHM2 PLEKHM3 PLEKHN1 PLEKHO1 PLEKHO2 PLET1 PLG PLGLB2 PLGRKT PLIN1 PLIN2 PLIN3 PLIN4 PLK1 PLK2 PLK3 PLK4 PLK5 PLLP
PLOD1 PLOD2 PLOD3 PLP2 PLPBP PLPP1 PLPP2 PLPP3 PLPP5 PLPP6 PLPP7 PLPPR1 PLRG1 PLS1 PLS3 PLSCR1 PLSCR2 PLSCR3 PLSCR4 PLSCR5 PLTP PLXDC1 PLXNA2 PLXNA3 PLXNA4
PLXNB1 PLXNB2 PLXNB3 PLXNC1 PLXND1 PM20D2 PMAIP1 PMCH PMEL PMEPA1 PMF1 PMF1-BGLAP PMFBP1 PML PMM1 PMP22 PMPCA PMPCB PMS1 PMS2 PMS2CL PMS2P3 PMS2P4 PMVK PNCK
PNISR PNKD PNKP PNLIP PNLIPRP1 PNMA1 PNMA8C PNMT PNN PNN-AS1 PNO1 PNOC PNP PNPLA1 PNPLA2 PNPLA4 PNPLA6 PNPLA7 PNPLA8 PNPO PNPT1 PNRC1 PNRC1-DT PNRC2 POC1A
POC1B-GALNT4 POC5 PODNL1 PODXL POF1B POFUT1 POFUT2 POFUT3 POFUT4 POGK POGLUT2 POGLUT3 POGZ POLA1 POLA2 POLB POLD1 POLD2 POLD3 POLD4 POLDIP2 POLDIP3 POLE POLE2 POLE3
POLE4 POLG POLG-DT POLG2 POLH POLI POLK POLL POLM POLN POLQ POLR1A POLR1B POLR1C POLR1E POLR1F POLR1G POLR1H POLR1HASP POLR2B POLR2C POLR2D POLR2E POLR2F POLR2F-AS1
POLR2G POLR2H POLR2I POLR2J POLR2J2 POLR2J2-UPK3BL1 POLR2J4 POLR2K POLR2L POLR2M POLR3A POLR3B POLR3C POLR3D POLR3E POLR3F POLR3G POLR3GL POLR3H POLR3K POLRMT POM121 POM121C POM121L2 POMGNT1
POMGNT2 POMK POMP POMT1 POMT2 POMZP3 PON1 PON2 PON3 POP1 POP4 POP5 POP7 POPDC2 POPDC3 POR POT1 POU1F1 POU2AF1 POU2AF3 POU2F1 POU2F2 POU2F3 POU4F1 POU5F2
POU6F1 POU6F2-AS1 PP12613 PPA1 PPA2 PPAN PPAN-P2RY11 PPARA PPARD PPARG PPARGC1A PPARGC1B PPAT PPCDC PPCS PPDPF PPDPFL PPEF1 PPEF1-AS1 PPFIA1 PPFIA2 PPFIA3 PPFIA4 PPFIBP1 PPFIBP2
PPHLN1 PPIA PPIAP30 PPIAP46 PPIAP57 PPIAP68 PPIAP81 PPIB PPIC PPID PPIE PPIEL PPIF PPIG PPIH PPIL2 PPIL3 PPIL4 PPIL6 PPIP5K2 PPL PPM1A PPM1B PPM1D PPM1F
PPM1G PPM1H PPM1J PPM1K PPM1K-DT PPM1L PPM1N PPME1 PPOX PPP1CA PPP1CB PPP1CC PPP1R10 PPP1R11 PPP1R12A PPP1R12A-AS1 PPP1R12B PPP1R12C PPP1R13B PPP1R13B-DT PPP1R13L PPP1R14A PPP1R14B PPP1R14B-AS1 PPP1R15A
PPP1R15B PPP1R16A PPP1R18 PPP1R1B PPP1R1C PPP1R2 PPP1R21 PPP1R27 PPP1R35 PPP1R36 PPP1R37 PPP1R3B PPP1R3C PPP1R3D PPP1R3E PPP1R3F PPP1R42 PPP1R7 PPP1R8 PPP1R9A PPP1R9B PPP2CA PPP2CB PPP2R1A PPP2R1B
PPP2R2A PPP2R2C PPP2R2D PPP2R3A PPP2R3B PPP2R3C PPP2R5A PPP2R5B PPP2R5C PPP2R5D PPP2R5E PPP3CA PPP3CB PPP3CB-AS1 PPP3CC PPP3R1 PPP4C PPP4R1 PPP4R2 PPP4R3A PPP4R3B PPP4R3B-DT PPP5C PPP5D1P PPP6C
PPP6R1 PPP6R2 PPP6R3 PPRC1 PPT1 PPT2 PPT2-EGFL8 PPTC7 PPWD1 PQBP1 PRADC1 PRAF2 PRAG1 PRAME PRAME-AS PRANCR PRC1 PRCC PRCD PRCP PRDM1 PRDM10 PRDM10-DT PRDM11 PRDM12
PRDM15 PRDM16 PRDM2 PRDM4 PRDM5 PRDM6 PRDM6-AS1 PRDM8 PRDM9 PRDX1 PRDX2 PRDX3 PRDX4 PRDX5 PRDX6 PREB PRECSIT PRELID1 PRELID2 PRELID3A PRELID3B PRELID3BP5 PREP PREPL PREX1
PRG2 PRH1 PRH1-PRR4 PRICKLE1 PRICKLE2 PRICKLE2-AS3 PRICKLE3 PRICKLE4 PRIM1 PRIM2 PRIMPOL PRKAA1 PRKAB1 PRKAB2 PRKACA PRKACB PRKAG1 PRKAG2 PRKAG3 PRKAR1A PRKAR1B PRKAR2A PRKAR2A-AS1 PRKAR2B PRKCA
PRKCB PRKCD PRKCE PRKCH PRKCI PRKCQ PRKCQ-AS1 PRKCSH PRKCZ PRKCZ-DT PRKD1 PRKD2 PRKD3 PRKD3-DT PRKDC PRKG1-AS1 PRKG2-AS1 PRKN PRKRA PRKRIP1 PRLR PRMT1 PRMT2 PRMT2IP PRMT3
PRMT5 PRMT5-DT PRMT6 PRMT7 PRMT9 PRNP PRNT PRO1804 PROB1 PROC PROCA1 PROCR PRODH2 PRORP PRORSD1P PROS1 PROSER1 PROSER2 PROSER2-AS1 PROSER3 PROX1 PROX1-AS1 PROZ PRP4K PRPF18
PRPF19 PRPF3 PRPF31 PRPF38A PRPF38B PRPF39 PRPF39-DT PRPF4 PRPF40A PRPF40B PRPF6 PRPF8 PRPH PRPS1 PRPSAP1 PRPSAP2 PRR11 PRR13 PRR14 PRR14L PRR16 PRR19 PRR3 PRR4 PRR5
PRR5-ARHGAP8 PRR5L PRR7 PRR9 PRRC1 PRRC2A PRRC2B PRRC2C PRRG1 PRRG2 PRRG4 PRRT1 PRRT1B PRRT2 PRRT3 PRRT3-AS1 PRRT4 PRRX1 PRSS12 PRSS16 PRSS2 PRSS22 PRSS23 PRSS27 PRSS3
PRSS30P PRSS35 PRSS36 PRSS3P1 PRSS3P4 PRTFDC1 PRTG PRUNE1 PRUNE2 PRX PRXL2A PRXL2B PRXL2C PSAP PSAPL1 PSAT1 PSCA PSD PSD3 PSD3-AS1 PSD4 PSEN1 PSEN2 PSENEN PSG2
PSG4 PSG6 PSIP1 PSKH1 PSKH2 PSMA1 PSMA2 PSMA3 PSMA3-AS1 PSMA4 PSMA5 PSMA6 PSMA7 PSMB1 PSMB10 PSMB3 PSMB4 PSMB5 PSMB6 PSMB7 PSMB8 PSMB9 PSMC1 PSMC2 PSMC3
PSMC3IP PSMC4 PSMC5 PSMC6 PSMD1 PSMD10 PSMD11 PSMD12 PSMD13 PSMD14 PSMD14-DT PSMD2 PSMD3 PSMD4 PSMD5 PSMD6 PSMD6-AS1 PSMD7 PSMD7-DT PSMD8 PSMD9 PSME1 PSME2 PSME2P3 PSME3
PSME3IP1 PSME4 PSMF1 PSMG1 PSMG2 PSMG3 PSMG3-AS1 PSMG4 PSORS1C1 PSPC1 PSPH PSRC1 PSTK PSTPIP1 PTAFR PTAR1 PTBP1 PTBP2 PTBP3 PTCD1 PTCD2 PTCD3 PTCH1 PTCH2 PTCSC2
PTDSS1 PTDSS2 PTEN PTENP1 PTENP1-AS PTER PTGER1 PTGER2 PTGER4 PTGES PTGES2 PTGES2-DT PTGES3 PTGES3L PTGES3L-AARSD1 PTGFR PTGFRN PTGIR PTGR1 PTGR2 PTGR3 PTGS2 PTHLH PTK2 PTK2B
PTK6 PTK7 PTMA PTMS PTOV1 PTOV1-AS1 PTP4A1 PTP4A2 PTP4A3 PTPA PTPDC1 PTPMT1 PTPN1 PTPN11 PTPN12 PTPN13 PTPN14 PTPN18 PTPN2 PTPN21 PTPN22 PTPN23 PTPN23-DT PTPN3 PTPN4
PTPN6 PTPN7 PTPN9 PTPRA PTPRB PTPRC PTPRE PTPRF PTPRG PTPRG-AS1 PTPRH PTPRJ PTPRK PTPRM PTPRN PTPRO PTPRR PTPRS PTPRU PTPRZ1 PTRH1 PTRH2 PTRHD1 PTS PTTG1
PTTG1IP PTX3 PUF60 PUM1 PUM2 PUM3 PURA PURB PURG PURPL PUS1 PUS10 PUS3 PUS7 PUS7L PUSL1 PVALB PVR PVRIG PVT1 PWP1 PWWP2A PWWP3A PXDC1 PXDN
PXDNL PXK PXMP2 PXMP4 PXN PXN-AS1 PXT1 PXYLP1 PYCARD PYCARD-AS1 PYCR1 PYCR2 PYCR3 PYGB PYGL PYGM PYGO1 PYGO2 PYM1 PYROXD1 PYROXD2 PYURF PYY QARS1 QDPR
QKI QNG1 QPCT QPCTL QRICH1 QRSL1 QSER1 QSOX1 QTGAL QTMAN QTRT1 QTRT2 R3HCC1 R3HCC1L R3HDM1 R3HDM2 R3HDM2-DT R3HDM4 R3HDML-AS1 RAB10 RAB11A RAB11B RAB11B-AS1 RAB11FIP1 RAB11FIP2
RAB11FIP3 RAB11FIP5 RAB12 RAB13 RAB14 RAB17 RAB17-DT RAB18 RAB1A RAB1B RAB21 RAB22A RAB24 RAB25 RAB26 RAB27A RAB27B RAB28 RAB29 RAB2A RAB2B RAB30 RAB30-DT RAB31 RAB32
RAB33B RAB33B-AS1 RAB34 RAB35 RAB35-AS1 RAB37 RAB39B RAB3A RAB3B RAB3D RAB3GAP1 RAB3GAP2 RAB3IL1 RAB3IP RAB3IP-DT RAB40A RAB40B RAB40C RAB43 RAB4A RAB4A-AS1 RAB4B RAB5A RAB5B RAB5C
RAB5IF RAB6A RAB7A RAB7B RAB8A RAB8B RAB9A RABAC1 RABEP1 RABEP2 RABEPK RABGAP1 RABGAP1L RABGAP1L-DT RABGEF1 RABGEF1P2 RABGGTA RABGGTB RABIF RABL2A RABL2B RABL3 RABL6 RAC1 RAC3
RACGAP1 RACK1 RAD1 RAD17 RAD18 RAD21 RAD21-AS1 RAD21L1 RAD23A RAD23B RAD50 RAD51 RAD51-AS1 RAD51AP1 RAD51AP2 RAD51B RAD51C RAD51D RAD52 RAD54B RAD54L RAD9A RAD9B RADIL RAET1E
RAET1E-AS1 RAET1G RAET1K RAET1L RAET1M RAF1 RAG1 RAG2 RAI1 RAI14 RALA RALB RALBP1 RALGAPA1 RALGAPA2 RALGAPB RALGDS RALGPS1 RALY RAMAC RAMP1 RAN RANBP1 RANBP10 RANBP17
RANBP2 RANBP3 RANBP3-DT RANBP3L RANBP6 RANBP9 RANGAP1 RANGRF RAP1A RAP1B RAP1GAP RAP1GAP2 RAP1GAP2-AS1 RAP1GDS1 RAP2A RAP2B RAP2C RAP2C-AS1 RAPGEF1 RAPGEF2 RAPGEF3 RAPGEF4 RAPGEF4-AS1 RAPGEF5 RAPGEF6
RAPGEFL1 RAPH1 RARA RARB RARG RARRES1 RARS1 RARS2 RASA1 RASA2 RASAL1 RASAL2 RASAL2-AS1 RASAL3 RASD1 RASGEF1C RASGRF1 RASGRF2 RASGRP1 RASGRP2 RASGRP3 RASGRP4 RASIP1 RASL10B RASL11A
RASSF1 RASSF1-AS1 RASSF10 RASSF2 RASSF3 RASSF3-AS1 RASSF4 RASSF5 RASSF7 RASSF8 RASSF8-AS1 RASSF9 RAVER1 RAVER2 RB1 RB1-DT RB1CC1 RBAK RBAK-RBAKDN RBBP4 RBBP5 RBBP6 RBBP7 RBBP8 RBBP8NL
RBBP9 RBCK1 RBFA RBFADN RBFOX2 RBFOX3 RBIS RBKS RBL1 RBL2 RBM10 RBM11P1 RBM12 RBM12B RBM12B-DT RBM14 RBM14-RBM4 RBM15 RBM15-AS1 RBM15B RBM17 RBM18 RBM19 RBM22 RBM23
RBM24 RBM25 RBM26 RBM26-AS1 RBM27 RBM27-POU4F3 RBM28 RBM3 RBM33 RBM33-DT RBM34 RBM38 RBM39 RBM4 RBM41 RBM42 RBM43 RBM45 RBM47 RBM48 RBM4B RBM5 RBM5-AS1 RBM6 RBM7
RBM8A RBMS1 RBMS2 RBMS3 RBMS3-AS2 RBMS3-AS3 RBMX RBMX2 RBMXL1 RBMY2JP RBP1 RBP4 RBP5 RBPJ RBPMS RBPMS-AS1 RBPMS2 RBSN RBX1 RC3H1 RC3H1-DT RC3H2 RCAN1 RCAN2 RCAN3
RCBTB1 RCBTB2 RCC1 RCC1L RCC2 RCC2-AS1 RCCD1 RCE1 RCHY1 RCL1 RCN1 RCN2 RCN3 RCOR1 RCOR2 RCOR3 RCVRN RDH10 RDH10-AS1 RDH11 RDH12 RDH13 RDH14 RDH5 RDM1
RDM1P5 RDUR RDX REC8 RECK RECQL RECQL4 RECQL5 REDIC1 REELD1 REEP2 REEP3 REEP4 REEP5 REEP6 REL REL-DT RELA RELB RELCH RELL1 RELL2 RELN RELT REM2
REPIN1 REPS1 RER1 RERE RERG RERG-AS1 RERGL RESF1 REST RETREG1 RETREG2 RETREG3 RETSAT REV1 REV3L REX1BD REXO1 REXO2 REXO4 REXO5 RF02164 RFC1 RFC2 RFC3 RFC4
RFC5 RFESD RFFL RFK RFNG RFT1 RFTN1 RFWD3 RFX1 RFX2 RFX2-AS1 RFX3 RFX4 RFX5 RFX5-AS1 RFX7 RFX8 RFXANK RGCC RGL1 RGL2 RGMB RGMB-AS1 RGN RGP1
RGR RGS10 RGS12 RGS13 RGS14 RGS2 RGS20 RGS22 RGS3 RGS4 RGS5 RGS6 RGS7BP RGS8 RGS9 RGS9BP RGSL1 RHBDD1 RHBDD2 RHBDD3 RHBDF1 RHBDF2 RHBDL1 RHCE RHCG
RHEB RHEBL1 RHEX RHNO1 RHOA RHOB RHOBTB2 RHOBTB2-AS1 RHOBTB3 RHOC RHOF RHOG RHOJ RHOQ RHOT1 RHOT2 RHPN1 RHPN1-AS1 RHPN2 RIBC1 RIBC2 RIC1 RIC8A RIC8B RICTOR
RIDA RIF1 RIGI RIIAD1 RILP RILPL1 RILPL2 RIMKLA RIMKLB RIMOC1 RIMS1 RIN1 RIN2 RING1 RINL RINT1 RIOK1 RIOK2 RIOK3 RIOK3P1 RIOX1 RIOX2 RIPK1 RIPK2 RIPK3
RIPK4 RIPOR1 RIPOR2 RIT1 RITA1 RLF RLIG1 RLIM RMC1 RMDN1 RMDN2 RMDN3 RMI1 RMI2 RMND1 RMND5A RMND5B RMP24 RMP64 RMRP RN7SK RN7SKP101 RN7SKP11 RN7SKP114 RN7SKP119
RN7SKP123 RN7SKP152 RN7SKP168 RN7SKP175 RN7SKP188 RN7SKP190 RN7SKP192 RN7SKP193 RN7SKP196 RN7SKP235 RN7SKP239 RN7SKP241 RN7SKP247 RN7SKP270 RN7SKP276 RN7SKP290 RN7SKP33 RN7SKP4 RN7SKP50 RN7SKP54 RN7SKP91 RN7SL1 RN7SL126P RN7SL172P RN7SL181P
RN7SL198P RN7SL2 RN7SL208P RN7SL237P RN7SL241P RN7SL26P RN7SL279P RN7SL282P RN7SL299P RN7SL3 RN7SL30P RN7SL329P RN7SL338P RN7SL346P RN7SL36P RN7SL371P RN7SL375P RN7SL380P RN7SL382P RN7SL38P RN7SL398P RN7SL411P RN7SL415P RN7SL418P RN7SL444P
RN7SL446P RN7SL454P RN7SL456P RN7SL45P RN7SL472P RN7SL473P RN7SL494P RN7SL4P RN7SL518P RN7SL521P RN7SL525P RN7SL531P RN7SL600P RN7SL635P RN7SL653P RN7SL672P RN7SL684P RN7SL688P RN7SL692P RN7SL735P RN7SL736P RN7SL738P RN7SL757P RN7SL774P RN7SL784P
RN7SL806P RN7SL817P RN7SL820P RN7SL832P RN7SL847P RNA5S12 RNA5S17 RNA5SP113 RNA5SP120 RNA5SP132 RNA5SP141 RNA5SP146 RNA5SP152 RNA5SP155 RNA5SP158 RNA5SP166 RNA5SP168 RNA5SP178 RNA5SP18 RNA5SP186 RNA5SP190 RNA5SP199 RNA5SP20 RNA5SP204 RNA5SP207
RNA5SP21 RNA5SP219 RNA5SP22 RNA5SP222 RNA5SP223 RNA5SP230 RNA5SP234 RNA5SP237 RNA5SP240 RNA5SP241 RNA5SP242 RNA5SP243 RNA5SP281 RNA5SP283 RNA5SP304 RNA5SP321 RNA5SP323 RNA5SP324 RNA5SP333 RNA5SP334 RNA5SP353 RNA5SP362 RNA5SP372 RNA5SP388 RNA5SP40
RNA5SP406 RNA5SP429 RNA5SP435 RNA5SP436 RNA5SP439 RNA5SP44 RNA5SP441 RNA5SP442 RNA5SP456 RNA5SP480 RNA5SP481 RNA5SP493 RNA5SP499 RNA5SP531 RNA5SP60 RNA5SP63 RNA5SP72 RNA5SP85 RNA5SP96 RNASE1 RNASE11 RNASE4 RNASE6 RNASE7 RNASEH1
RNASEH1-DT RNASEH2A RNASEH2B RNASEH2C RNASEK RNASEK-C17orf49 RNASEL RNASET2 RND1 RND2 RND3 RNF10 RNF103 RNF103-CHMP3 RNF11 RNF111 RNF113A RNF114 RNF115 RNF121 RNF122 RNF123 RNF126 RNF13 RNF130
RNF135 RNF138 RNF138P2 RNF139 RNF139-DT RNF14 RNF141 RNF144A RNF144B RNF145 RNF146 RNF149 RNF157 RNF157-AS1 RNF166 RNF167 RNF168 RNF169 RNF17 RNF170 RNF175 RNF180 RNF181 RNF182 RNF183
RNF185 RNF186 RNF187 RNF19A RNF19B RNF20 RNF207 RNF212 RNF212B RNF213 RNF213-AS1 RNF214 RNF215 RNF216 RNF216P1 RNF217 RNF220 RNF222 RNF224 RNF225 RNF227 RNF24 RNF25 RNF26 RNF31
RNF32 RNF32-AS1 RNF32-DT RNF34 RNF38 RNF39 RNF4 RNF40 RNF41 RNF43 RNF44 RNF5 RNF6 RNF7 RNF8 RNFT1 RNFT1-DT RNFT2 RNGTT RNH1 RNLS RNMT RNPC3 RNPC3-DT RNPEP
RNPEPL1 RNPS1 RNU1-1 RNU1-105P RNU1-108P RNU1-142P RNU1-155P RNU1-19P RNU1-2 RNU1-38P RNU1-47P RNU1-5P RNU1-67P RNU1-8P RNU11 RNU11-2P RNU12 RNU2-17P RNU2-2 RNU2-34P RNU2-37P RNU2-55P RNU2-63P RNU2-6P RNU4-1
RNU4-18P RNU4-2 RNU4-25P RNU4-29P RNU4-32P RNU4-38P RNU4-41P RNU4-48P RNU4-59P RNU4-60P RNU4-64P RNU4-70P RNU4-72P RNU4-73P RNU4ATAC RNU5A-1 RNU5A-3P RNU5A-8P RNU5B-1 RNU5B-4P RNU5D-1 RNU5E-1 RNU5E-10P RNU5E-6P RNU5F-1
RNU6-1 RNU6-1013P RNU6-1014P RNU6-1021P RNU6-1031P RNU6-1039P RNU6-1044P RNU6-104P RNU6-1067P RNU6-1073P RNU6-107P RNU6-1102P RNU6-1106P RNU6-1110P RNU6-1115P RNU6-1121P RNU6-1125P RNU6-1129P RNU6-1131P RNU6-114P RNU6-1160P RNU6-1165P RNU6-117P RNU6-1196P RNU6-1203P
RNU6-1216P RNU6-1218P RNU6-1219P RNU6-1220P RNU6-1231P RNU6-1238P RNU6-1244P RNU6-1276P RNU6-1291P RNU6-1300P RNU6-1301P RNU6-1309P RNU6-1322P RNU6-1324P RNU6-1327P RNU6-178P RNU6-188P RNU6-195P RNU6-197P RNU6-2 RNU6-205P RNU6-237P RNU6-238P RNU6-246P RNU6-248P
RNU6-254P RNU6-259P RNU6-263P RNU6-266P RNU6-268P RNU6-26P RNU6-271P RNU6-277P RNU6-293P RNU6-304P RNU6-316P RNU6-31P RNU6-323P RNU6-351P RNU6-354P RNU6-358P RNU6-363P RNU6-369P RNU6-394P RNU6-397P RNU6-406P RNU6-409P RNU6-40P RNU6-411P RNU6-430P
RNU6-433P RNU6-434P RNU6-44P RNU6-466P RNU6-470P RNU6-472P RNU6-481P RNU6-485P RNU6-490P RNU6-501P RNU6-519P RNU6-531P RNU6-550P RNU6-554P RNU6-563P RNU6-564P RNU6-566P RNU6-570P RNU6-580P RNU6-592P RNU6-596P RNU6-599P RNU6-601P RNU6-604P RNU6-628P
RNU6-65P RNU6-672P RNU6-67P RNU6-681P RNU6-689P RNU6-7 RNU6-724P RNU6-728P RNU6-730P RNU6-745P RNU6-757P RNU6-784P RNU6-789P RNU6-793P RNU6-798P RNU6-8 RNU6-800P RNU6-813P RNU6-819P RNU6-821P RNU6-823P RNU6-826P RNU6-833P RNU6-839P RNU6-845P
RNU6-859P RNU6-862P RNU6-864P RNU6-883P RNU6-89P RNU6-9 RNU6-919P RNU6-925P RNU6-927P RNU6-929P RNU6-92P RNU6-930P RNU6-933P RNU6-938P RNU6-946P RNU6-951P RNU6-953P RNU6-954P RNU6-968P RNU6-992P RNU6-993P RNU6ATAC RNU6ATAC11P RNU6ATAC32P RNU6ATAC39P
RNU7-1 RNU7-156P RNU7-165P RNU7-188P RNU7-190P RNU7-195P RNU7-20P RNU7-27P RNU7-55P RNU7-74P RNU7-84P RNU7-88P RNVU1-14 RNVU1-15 RNVU1-18 RNVU1-19 RNVU1-2 RNVU1-21 RNVU1-22 RNVU1-23 RNVU1-26 RNVU1-27 RNVU1-28 RNVU1-2A RNVU1-3
RNVU1-31 RNVU1-34 RNVU1-4 RNVU1-6 RNVU1-7 RNY1 RNY1P1 RNY1P16 RNY1P9 RNY3 RNY3P11 RNY4 RNY4P10 RO60 ROBO1 ROBO3 ROBO4 ROCK2 ROGDI ROM1 ROMO1 ROPN1L ROR1 ROR1-AS1 ROR2
RORA RORA-AS1 RORC RP1 RP2 RP9 RP9P RPA1 RPA2 RPA3 RPAIN RPAP1 RPAP2 RPAP3 RPE RPEL1 RPF1 RPF2 RPGR RPGRIP1L RPH3A RPH3AL RPIA RPL10 RPL10A
RPL10AP11 RPL10AP6 RPL10P15 RPL11 RPL12 RPL12P25 RPL12P3 RPL12P5 RPL13 RPL13A RPL13AP19 RPL13AP27 RPL13P5 RPL14 RPL14P3 RPL14P6 RPL15 RPL17 RPL17-C18orf32 RPL17P2 RPL17P30 RPL17P7 RPL18 RPL18A RPL19
RPL19P7 RPL21 RPL21P116 RPL21P12 RPL21P18 RPL21P24 RPL21P42 RPL22 RPL22L1 RPL23 RPL23A RPL23AP21 RPL23AP7 RPL23AP77 RPL23AP79 RPL23AP8 RPL23AP81 RPL23AP82 RPL23AP97 RPL24 RPL26 RPL26L1 RPL26L1-AS1 RPL26P28 RPL26P29
RPL26P35 RPL26P8 RPL27 RPL27A RPL28 RPL29 RPL3 RPL30 RPL30P12 RPL31 RPL31P24 RPL31P25 RPL31P38 RPL31P43 RPL31P61 RPL32 RPL32P22 RPL32P27 RPL32P3 RPL34 RPL34-DT RPL34P18 RPL34P22 RPL35 RPL35A
RPL35AP15 RPL35AP17 RPL35AP26 RPL36 RPL36A RPL36A-HNRNPH2 RPL36AL RPL36AP21 RPL36AP48 RPL36P10 RPL37 RPL37A RPL37A-DT RPL37P20 RPL38 RPL39 RPL39L RPL3P4 RPL4 RPL41 RPL4P4 RPL4P5 RPL4P6 RPL5 RPL5P24
RPL5P28 RPL6 RPL7 RPL7A RPL7AP26 RPL7AP47 RPL7AP60 RPL7AP74 RPL7AP80 RPL7AP83 RPL7L1 RPL7L1P8 RPL7P3 RPL7P30 RPL7P49 RPL7P50 RPL7P60 RPL7P7 RPL8 RPL9 RPL9P11 RPL9P14 RPL9P24 RPL9P32 RPLP0
RPLP0P11 RPLP0P12 RPLP0P2 RPLP0P5 RPLP1 RPLP1P13 RPLP2 RPN1 RPN2 RPP14 RPP21 RPP25L RPP30 RPP38 RPP38-DT RPP40 RPPH1 RPRD1A RPRD1B RPRD2 RPRM RPS10 RPS10-NUDT3 RPS10P23 RPS11
RPS12 RPS12P29 RPS13 RPS13P4 RPS13P6 RPS14 RPS15 RPS15A RPS15AP11 RPS15AP14 RPS15AP23 RPS15AP29 RPS15AP32 RPS16 RPS17 RPS17P16 RPS17P6 RPS17P7 RPS18 RPS18P3 RPS19 RPS19BP1 RPS19P2 RPS2 RPS20
RPS20P15 RPS20P20 RPS20P25 RPS20P29 RPS20P9 RPS21 RPS21-DT RPS21P1 RPS21P5 RPS23 RPS24 RPS25 RPS26 RPS27 RPS27A RPS27AP5 RPS27AP6 RPS27AP8 RPS27L RPS27P30 RPS28 RPS28P5 RPS29 RPS29P28 RPS2P34
RPS2P36 RPS2P37 RPS2P46 RPS2P6 RPS3 RPS3A RPS3AP18 RPS3AP20 RPS3AP5 RPS3P2 RPS3P5 RPS4X RPS4XP1 RPS4XP12 RPS4XP16 RPS4Y1 RPS5 RPS5P5 RPS6 RPS6KA1 RPS6KA2-IT1 RPS6KA3 RPS6KA4 RPS6KA5 RPS6KB1
RPS6KB2 RPS6KC1 RPS6KL1 RPS6P17 RPS6P8 RPS7 RPS8 RPS9 RPS9P3 RPSA RPSAP28 RPSAP31 RPSAP45 RPSAP52 RPSAP65 RPSAP72 RPSAP74 RPTOR RPUSD1 RPUSD2 RPUSD3 RPUSD4 RRAD RRAGA RRAGB
RRAGC RRAGC-DT RRAS RRAS2 RRBP1 RREB1 RRM1 RRM2 RRM2B RRN3 RRN3P1 RRP1 RRP12 RRP15 RRP1B RRP36 RRP7A RRP7BP RRP8 RRP9 RRS1 RRS1-DT RSAD1 RSAD2 RSBN1
RSBN1L RSF1 RSKR RSL1D1 RSL24D1 RSPH14 RSPH3 RSPO1 RSPO2 RSPO3 RSPO4 RSPRY1 RSRC1 RSRC2 RSRP1 RSU1 RTBDN-AS1 RTCB RTEL1 RTEL1-TNFRSF6B RTF1 RTF2 RTKN RTKN2 RTL10
RTL5 RTL8A RTL8C RTL9 RTN2 RTN3 RTN4 RTN4IP1 RTN4R RTN4RL1 RTN4RL2 RTRAF RTTN RUBCN RUBCNL RUFY1 RUFY2 RUFY3 RUFY4 RUMY1 RUNDC1 RUNDC3A RUNX1T1 RUNX2 RUSC1
RUSC1-AS1 RUSC2 RUSF1 RUSF1-DT RUVBL1 RUVBL1-AS1 RUVBL2 RWDD1 RWDD2A RWDD2B RWDD3 RWDD3-DT RWDD4 RXFP1 RXFP4 RXRA RXRB RXYLT1 RYR1 RYR2 RYR3 S100A1 S100A10 S100A11 S100A12
S100A13 S100A14 S100A16 S100A2 S100A3 S100A4 S100A5 S100A6 S100A9 S100P S100PBP S100Z S1PR2 S1PR3 SAA1 SAA2 SAA2-SAA4 SAA4 SAAL1 SAC3D1 SACK1A SACK1D SACK1E SACK1F SACK1G
SACK1H SACM1L SACS SAE1 SAFB SAFB2 SAG SALL1 SALL2 SALL4 SAMD11 SAMD12 SAMD13 SAMD14 SAMD15 SAMD3 SAMD4A SAMD4B SAMD7 SAMD8 SAMD9L SAMHD1 SAMM50 SAMMSON SAMSN1
SAMSN1-AS1 SANBR SAP130 SAP18 SAP25 SAP30 SAP30-DT SAP30BP SAP30BP-AS1 SAP30L SAP30L-AS1 SAPCD2 SAR1A SAR1B SARAF SARDH SARM1 SARNP SARS1 SARS2 SART1 SART3 SASH1 SASS6 SAT1
SAT1-DT SAT2 SATB1 SATB2 SATB2-AS1 SAV1 SAXO1 SAXO2 SAXO3 SAXO4 SAXO5 SAXO6 SAYSD1 SBDS SBDSP1 SBF1 SBF2 SBF2-AS1 SBK1 SBK2 SBNO1 SBNO1-AS1 SBNO2 SBSN SC5D
SCAANT1 SCAF1 SCAF11 SCAF4 SCAF8 SCAI SCAMP1 SCAMP1-AS1 SCAMP2 SCAMP3 SCAMP4 SCAMP5 SCAND1 SCAND3 SCAND3-AS1 SCAP SCAPER SCARA3 SCARA5 SCARB1 SCARB2 SCARF1 SCARNA13 SCARNA16 SCARNA17
SCARNA2 SCAT1 SCAT2 SCAT8 SCD SCD5 SCEL SCFD1 SCFD2 SCG2 SCG3 SCG5 SCG5-AS1 SCGB1A1 SCGB2B2 SCGN SCHIP1 SCIMP SCIRT SCLT1 SCLY SCMH1 SCMH1-DT SCML1 SCML2
SCN1A SCN1B SCN3B SCN4A SCN4B SCN8A SCN9A SCNN1A SCNN1D SCNN1G SCO1 SCO2 SCOC SCP2 SCPEP1 SCRIB SCRN1 SCRN2 SCRN3 SCRT1 SCRT2 SCTR-AS1 SCUBE1 SCUBE1-AS1 SCUBE2
SCX SCYL1 SCYL2 SCYL2P1 SCYL3 SDAD1 SDAD1P1 SDC1 SDC2 SDC3 SDC4 SDCBP SDCBP2 SDCBP2-AS1 SDCCAG8 SDE2 SDF2 SDF2L1 SDF4 SDHA SDHAF1 SDHAF2 SDHAF3 SDHAF4 SDHAP1
SDHAP2 SDHB SDHC SDHD SDK1 SDK2 SDR39U1 SDS SDSL SEC11A SEC11C SEC13 SEC14L1 SEC14L2 SEC14L4 SEC14L5 SEC16A SEC1P SEC22A SEC22B SEC22C SEC23A SEC23A-AS1 SEC23B SEC23IP
SEC24A SEC24B SEC24B-AS1 SEC24C SEC24D SEC31A SEC31B SEC61A1 SEC61A2 SEC61B SEC61G SEC61G-DT SEC62 SECISBP2 SECISBP2L SECTM1 SEH1L SEL1L SEL1L3 SELENBP1 SELENOF SELENOH SELENOI SELENOK SELENOM
SELENOO SELENOOLP SELENOP SELENOS SELENOT SELENOV SELENOW SEM1 SEMA3A SEMA3B SEMA3C SEMA3D SEMA3E SEMA3G SEMA4A SEMA4B SEMA4C SEMA4D SEMA4F SEMA4G SEMA5A SEMA5A-AS1 SEMA5B SEMA6A SEMA6B
SEMA6C SENP1 SENP2 SENP3 SENP5 SENP6 SENP7 SENP8 SEPHS1 SEPHS1P6 SEPSECS SEPTIN1 SEPTIN10 SEPTIN11 SEPTIN2 SEPTIN5 SEPTIN6 SEPTIN7 SEPTIN7-DT SEPTIN7P1 SEPTIN7P13 SEPTIN7P2 SEPTIN7P9 SEPTIN8 SEPTIN9
SEPTIN9-DT SERAC1 SERBP1 SERF2 SERGEF SERHL2 SERINC1 SERINC3 SERINC4 SERINC5 SERP1 SERPINA1 SERPINA10 SERPINA11 SERPINA13P SERPINA3 SERPINA6 SERPINA7 SERPINB1 SERPINB2 SERPINB6 SERPINB7 SERPINB8 SERPINB9 SERPINC1
SERPIND1 SERPINE1 SERPINE2 SERPINE3 SERPINF1 SERPINF2 SERPING1 SERPINH1 SERPINI1 SERTAD1 SERTAD2 SERTAD3 SERTAD3-AS1 SERTAD4 SERTM2 SESN1 SESN2 SESN3 SESTD1 SET SETBP1 SETD1A SETD1B SETD2 SETD3
SETD4 SETD5 SETD6 SETD9 SETDB1 SETDB2 SETMAR SETX SEZ6 SEZ6L2 SF1 SF3A1 SF3A2 SF3A3 SF3B1 SF3B2 SF3B3 SF3B4 SF3B5 SF3B6 SFI1 SFMBT1 SFMBT2 SFN SFPQ
SFR1 SFRP2 SFRP4 SFSWAP SFT2D1 SFT2D2 SFT2D3 SFTA2 SFTA3 SFTPA2 SFTPB SFXN1 SFXN2 SFXN3 SFXN4P1 SFXN5 SGCE SGF29 SGK1 SGK2 SGK3 SGMS1 SGMS2 SGO1 SGO2
SGPL1 SGPP1 SGPP2 SGSH SGSM1 SGSM2 SGSM3 SGTA SGTB SH2B1 SH2B2 SH2B3 SH2D2A SH2D3A SH2D3C SH2D4A SH2D5 SH2D6 SH2D7 SH3BGR SH3BGRL SH3BGRL2 SH3BGRL3 SH3BP1 SH3BP2
SH3BP4 SH3BP5 SH3BP5L SH3D19 SH3GL1 SH3GL2 SH3GLB2 SH3KBP1 SH3PXD2A SH3PXD2A-AS1 SH3RF1 SH3RF2 SH3TC1 SH3TC2 SH3TC2-DT SH3YL1 SHANK2 SHANK2-AS1 SHARPIN SHB SHBG SHC1 SHC2 SHC3 SHC4
SHCBP1 SHCBP1L SHD SHF SHFL SHH SHISA2 SHISA4 SHISA5 SHKBP1 SHLD1 SHLD2 SHLD3 SHMT1 SHMT2 SHOC2 SHPK SHPRH SHQ1 SHROOM1 SHROOM2 SHROOM3 SHTN1 SIAE SIAH1
SIAH2 SIDT1 SIDT2 SIGIRR SIGLEC6 SIGLECL1 SIGMAR1 SIK2 SIK3 SIKE1 SIL1 SIM2 SIN3A SIN3B SINHCAF SIPA1 SIPA1L1 SIPA1L1-AS1 SIPA1L2 SIPA1L3 SIRAL1 SIRAL2 SIRLNT SIRPB1 SIRPB2
SIRPG-AS1 SIRT1 SIRT2 SIRT3 SIRT4 SIRT5 SIRT6 SIRT7 SIVA1 SIX1 SIX4 SIX5 SKA1 SKA2 SKA3 SKAP1 SKAP2 SKI SKIC2 SKIC3 SKIC8 SKIDA1 SKIL SKOR2 SKP1
SKP1P4 SKP2 SLA SLAIN1 SLAIN2 SLAMF7 SLAMF8 SLAMF9 SLBP SLC10A1 SLC10A3 SLC10A7 SLC11A1 SLC11A2 SLC12A2 SLC12A2-DT SLC12A4 SLC12A5 SLC12A5-AS1 SLC12A6 SLC12A7 SLC12A8 SLC12A9 SLC12A9-AS1 SLC13A3
SLC13A4 SLC13A5 SLC14A1 SLC14A2 SLC15A4 SLC16A1 SLC16A10 SLC16A13 SLC16A2 SLC16A3 SLC16A4 SLC16A5 SLC16A6 SLC16A7 SLC17A1 SLC17A2 SLC17A3 SLC17A5 SLC17A7 SLC17A8 SLC17A9 SLC18A2 SLC18B1 SLC19A1 SLC19A2
SLC19A3 SLC1A1 SLC1A3 SLC1A4 SLC1A5 SLC20A1 SLC20A2 SLC22A10 SLC22A11 SLC22A17 SLC22A20P SLC22A23 SLC22A3 SLC22A4 SLC22A5 SLC22A7 SLC22A9 SLC23A1 SLC23A2 SLC24A1 SLC25A1 SLC25A10 SLC25A11 SLC25A12 SLC25A13
SLC25A14 SLC25A15 SLC25A16 SLC25A17 SLC25A18 SLC25A19 SLC25A20 SLC25A21 SLC25A22 SLC25A23 SLC25A24 SLC25A25 SLC25A26 SLC25A27 SLC25A28 SLC25A3 SLC25A30 SLC25A32 SLC25A33 SLC25A35 SLC25A36 SLC25A37 SLC25A38 SLC25A39 SLC25A4
SLC25A40 SLC25A42 SLC25A43 SLC25A44 SLC25A45 SLC25A46 SLC25A48 SLC25A5 SLC25A5-AS1 SLC25A51 SLC25A53 SLC25A6 SLC26A1 SLC26A11 SLC26A2 SLC26A4 SLC26A6 SLC26A8 SLC26A9 SLC27A1 SLC27A2 SLC27A4 SLC27A5 SLC28A1 SLC28A2-AS1
SLC28A3-AS1 SLC29A1 SLC29A2 SLC29A3 SLC2A1 SLC2A1-DT SLC2A11 SLC2A12 SLC2A13 SLC2A14 SLC2A2 SLC2A4 SLC2A4RG SLC2A5 SLC2A8 SLC2A9 SLC2A9-AS1 SLC30A1 SLC30A10 SLC30A5 SLC30A6 SLC30A6-DT SLC30A7 SLC30A9 SLC31A1
SLC31A2 SLC32A1 SLC33A1 SLC33A2 SLC34A1 SLC35A1 SLC35A2 SLC35A3 SLC35A4 SLC35A5 SLC35B1 SLC35B2 SLC35B4 SLC35C1 SLC35D1 SLC35D2 SLC35D4 SLC35E1 SLC35E2B SLC35E3 SLC35E4 SLC35F1 SLC35F2 SLC35F3 SLC35F4
SLC35F5 SLC35F6 SLC35G1 SLC35G2 SLC35H1 SLC36A1 SLC36A3 SLC36A4 SLC37A3 SLC37A4 SLC38A1 SLC38A10 SLC38A11 SLC38A12 SLC38A2 SLC38A2-AS1 SLC38A4 SLC38A4-AS1 SLC38A6 SLC38A7 SLC38A8 SLC38A9 SLC39A1 SLC39A10 SLC39A11
SLC39A13 SLC39A14 SLC39A3 SLC39A4 SLC39A5 SLC39A6 SLC39A7 SLC39A8 SLC39A9 SLC3A1 SLC3A2 SLC40A1 SLC41A1 SLC41A2 SLC41A3 SLC41A3-AS1 SLC43A1 SLC43A2 SLC43A3 SLC44A1 SLC44A2 SLC44A3 SLC44A3-AS1 SLC44A4 SLC45A4
SLC46A1 SLC46A3 SLC47A1 SLC47A2 SLC48A1 SLC49A3 SLC49A4 SLC4A11 SLC4A1AP SLC4A2 SLC4A3 SLC4A4 SLC4A5 SLC4A7 SLC4A8 SLC4A8-AS1 SLC4A9 SLC50A1 SLC51A SLC51B SLC52A2 SLC52A3 SLC5A1 SLC5A2 SLC5A3
SLC5A4-AS1 SLC5A6 SLC5A9 SLC60A1 SLC60A2 SLC60A2-DT SLC66A1 SLC66A2 SLC66A3 SLC67A1 SLC67A1-AS SLC67A2 SLC68A1 SLC6A11 SLC6A12 SLC6A13 SLC6A15 SLC6A17 SLC6A2 SLC6A3 SLC6A6 SLC6A8 SLC71A1 SLC71A2 SLC71A3P
